Gene set: EP300 HepG2 hg19
Species: Homo sapiens
Database: Enrichr library ENCODE TF ChIP-seq 2015
Set type: target genes near binding peaks of a transcription factor in ChIP experiments
Resource: http://genome.ucsc.edu/ENCODE/downloads.html

Genes (3119):
A1BG A1CF A2M AAA1 AADAT AAGAB AAMP AARS1 ABAT ABCA1 ABCA15P ABCA17P ABCA7 ABCC11 ABCC2 ABCC3 ABCG5 ABHD12 ABHD14B ABHD2 ABHD3 ABHD4 ABHD5 ABI2 ABLIM3
ABT1 ABTB3 ACAA2 ACADM ACADSB ACAT1 ACBD5 ACE2 ACLY ACO1 ACOT1 ACOT7 ACOX1 ACOX2 ACSF3 ACSL3 ACSL4 ACSL5 ACSM5 ACSS2 ACTR3 ACTR5 ACY3 ADAM17 ADAM28
ADAM9 ADCY10 ADGRG3 ADH4 ADH6 ADHFE1 ADK ADPRS ADRM1 ADSL AFG2A AFM AFMID AFP AGGF1 AGK AGMAT AGO3 AGPAT5 AGPS AGT AGXT AHCY AHI1 AHI1-DT
AHSA1 AHSG AIFM2 AIG1 AJUBA AKAIN1 AKAP10 AKAP17A AKIP1 AKR1A1 AKR1C4 AKR1D1 AKT1S1 ALB ALDH16A1 ALDH2 ALDH3A1 ALDH3A2 ALDH5A1 ALDH7A1 ALDOA ALG10 ALG11 ALKBH1 ALKBH7
ALKBH8 ALS2 AMACR AMBP AMD1 AMOTL2 ANAPC1 ANAPC10 ANAPC7 ANG ANGEL1 ANGEL2 ANGPTL1 ANGPTL8 ANKMY2 ANKRD1 ANKRD10 ANKRD11 ANKRD13C-DT ANKRD13D ANKRD24 ANKRD37 ANKRD40 ANKRD46 ANKRD65
ANKS4B ANO3 ANO6 ANO8 ANXA5 AOC4P AOPEP AP1AR AP1G1 AP2A2 AP2B1 AP2M1 AP3B1 AP4E1 AP4M1 AP5M1 AP5Z1 APBB2 APC API5 APIP APOA1 APOA2 APOA5 APOB
APOC1 APOC2 APOC3 APOE APOF APOH APOL6 APOLD1 APPL1 APTX AQR ARAP1 ARF4 ARF6 ARFGAP1 ARFGAP2 ARFIP2 ARHGAP18 ARHGAP24 ARHGAP5 ARHGAP5-AS1 ARHGEF16 ARHGEF28 ARID1A ARID1B
ARID3A ARK2N ARL1 ARL14EP ARL2BP ARL4D ARL8B ARMC1 ARMC10 ARMC3 ARMC8 ARMH3 ARPC1A ARPC3 ARPP19 ARRB1 ARRDC1-AS1 ARSB ARSF ARSK ASF1A ASGR1 ASGR2 ASNSD1 ASPSCR1
ASXL1 ASXL2 ATF2 ATF4 ATF6 ATG12 ATG13 ATG14 ATG16L1 ATG4B ATG4D ATOSA ATP1B1 ATP23 ATP2A2 ATP5F1C ATP5F1E ATP5MC3 ATP6V0B ATP6V1A ATP6V1B2 ATP6V1E1 ATP6V1F ATP6V1G2 ATP7B
ATPSCKMT ATR ATRIP ATXN1 ATXN1L ATXN2 AUP1 AURKA AURKAIP1 AURKB AXIN1 AXIN2 B3GLCT B4GALT7 BAK1 BATF2 BAZ1B BAZ2A BBOF1 BBS2 BCDIN3D BCKDHB BCKDK BCL2L1 BCL2L11
BCL2L2 BCL2L2-PABPN1 BCL3 BCL6 BCRP2 BDH1 BDNF-AS BHLHE40 BIN3 BIRC3 BIRC5 BIRC6 BIVM BKGD BLMH BLOC1S5 BLOC1S5-TXNDC5 BLTP3A BMF BMS1P4 BNIP1 BOD1L1 BORA BORCS7 BORCS7-ASMT
BPIFB2 BPNT1 BRAT1 BRD3OS BRF2 BRIX1 BRMS1 BRPF1 BRPF3 BTBD1 BTBD19 BTBD7 BTD BTF3 BTG1 BUB3 BUD13 BYSL C10orf90 C11ORF48 C11orf52 C11orf65 C11orf68 C12orf57 C14orf93
C15orf40 C17orf100 C17orf75 C18orf32 C1D C1GALT1 C1orf220 C1orf52 C1QBP C1RL C1RL-AS1 C1S C2CD5 C2orf68 C2orf69 C2orf76 C3 C4BPA C4BPB C4orf46 C5 C6orf89 C7 C7orf25 C8A
C8B C9orf72 C9orf78 C9orf85 CA5A CABIN1 CACUL1 CALB2 CALCOCO2 CALM1 CALM3 CAMK1 CAMK2D CAMK2N1 CAMLG CANT1 CAP1 CAPRIN1 CAPZA2 CARS2 CASC3 CASD1 CASP4 CASTOR1 CBLL1
CBX3 CBX8 CBY3 CC2D1A CC2D1B CCDC117 CCDC120 CCDC126 CCDC137 CCDC146 CCDC149 CCDC15 CCDC150 CCDC162P CCDC163 CCDC186 CCDC191 CCDC25 CCDC28A CCDC32 CCDC38 CCDC47 CCDC50 CCDC57 CCDC61
CCDC66 CCDC68 CCDC82 CCDC87 CCDC9 CCDC90B CCDC97 CCL14-CCL15 CCL15 CCL16 CCL20 CCM2 CCN2 CCNB1 CCND1 CCNG1 CCNG2 CCNL1 CCNT1 CCNYL1 CCSER2 CCT4 CCT5 CCT6A CCT6A3P
CCT7 CD274 CD320 CD46 CD68 CD8A CDADC1 CDC14B CDC23 CDC26 CDC37L1 CDC42 CDC6 CDCA2 CDIP1 CDK10 CDK12 CDK4 CDK5 CDK5RAP1 CDK7 CDKL4 CDKN2AIP CDKN3 CDS1
CDS2 CEBPA CEBPB CENATAC CENPE CENPK CENPT CEP104 CEP164 CEP192 CEP20 CEP44 CEP55 CERS4 CERS5 CES1 CES2 CFAP119 CFAP184 CFAP20 CFAP221 CFAP298 CFAP36 CFAP410 CFAP61
CFAP68 CFAP69 CFAP74 CFAP90 CFAP97 CFI CFL1P1 CFL2 CFLAR CGGBP1 CGRRF1 CHAF1B CHCHD1 CHCHD5 CHD2 CHD9 CHDH CHEK2 CHI3L2 CHPF CHPF2 CHPT1 CHRNA2 CHST13 CHST3
CHSY1 CHUK CIAO2A CIAO2B CIAO3 CIBAR1-DT CIMAP1C CIMAP3 CIP2A CIRSR CISD1 CISH CITED2 CKLF CKLF-CMTM1 CKS2 CLCN5 CLCN6 CLCN7 CLGN CLHC1 CLIC4 CLNS1A CLOCK CLTA
CLTB CLTC CLU CLUHP3 CMC1 CMTM3 CNKSR3 CNNM4 CNOT10 CNOT11 CNOT4 CNOT8 CNP CNPY4 COA3 COA6 COBLL1 COG2 COMMD1 COMMD2 COMMD4 COMTD1 COPB1 COPE COPS2
COPS3 COPS7A COPS7B COPS9 COQ10B COQ5 COQ6 CORO1B COX16 COX18 COX19 COX20 COX8A COXFA4 CP CPB2 CPD CPEB3 CPLX2 CPN2 CPOX CPPED1 CPS1-IT1 CPSF2 CPSF6
CPT2 CREB1 CREB3L3 CREBL2 CREBZF CRELD1 CREM CRK CRLF3 CRLS1 CRYGC CRYZ CSKMT CSNK1G1 CSNK2A1 CSRNP1 CSRNP2 CST5 CSTF1 CSTF2 CSTF3 CSTPP1 CTBP1-DT CTDSP1 CTDSP2
CTNNA1 CTNNB1 CTNS CTSA CTSC CTTN CTU2 CUEDC1 CUL4A CWC25 CWF19L2 CX3CL1 CXADR CXCL2 CYB5A CYB5R4 CYB5R5 CYBC1 CYFIP1 CYLD CYP1A1 CYP27A1 CYP2U1 CYP3A43 CYP3A5
CYP4V2 CYP7A1 CYP8B1 CYREN DAGLB DAPK1 DARS1 DBI DCAF1 DCAF10 DCAF11 DCBLD1 DCBLD2 DCDC1 DCDC2 DCP1A DCPH1 DCTN5 DCTN6 DCUN1D3 DCUN1D5 DDA1 DDB2 DDC DDHD1
DDHD2 DDI2 DDIT3 DDIT4 DDX18 DDX19A DDX21 DDX23 DDX39A DDX46 DDX51 DDX52 DEDD DEF6 DEK DEPDC5 DEPDC7 DEPP1 DERA DFFB DGCR6L DHCR24 DHDDS DHRS1 DHRS2
DHX33 DHX38 DHX57 DHX8 DIAPH1 DIAPH3 DICER1-AS1 DIMT1 DIP2A DIP2B DIXDC1 DKK1 DLGAP1-AS1 DLX1 DMAC1 DMAC2 DMTF1 DMXL2 DNAAF1 DNAAF5 DNAAF8 DNAH6 DNAJA1 DNAJB1 DNAJB4
DNAJB6 DNAJB9 DNAJC11 DNAJC24 DNAJC25 DNAJC25-GNG10 DNAJC28 DNAJC30 DNAL1 DNMBP-AS1 DNMT3A DNPH1 DNTTIP1 DOCK7 DOP1A DOP1B DOT1L DPAGT1 DPH1 DPM3 DPP4 DPP9 DPY19L4 DQX1 DRAM1
DRAP1 DRC7 DRC8 DROSHA DSC3 DSCC1 DSE DSP DSTYK DUSP1 DUSP3 DUSP6 DVL2 DVL3 DXO DYNC2H1 DYNC2LI1 DYNLRB2 DYNLT4 DYRK1A E2F1 E2F3 E2F4 E2F6 EARS2
EBPL ECD ECH1 ECHDC2 EDC3 EDC4 EDEM2 EEF1A1 EEF1B2 EEF1E1 EEF1E1-BLOC1S5 EEFSEC EEPD1 EFCAB10 EFCAB12 EFL1 EFNA1 EFNA4 EHD1 EHHADH EID2 EID2B EIF1AX EIF1AY EIF2B2
EIF2B4 EIF2D EIF2S2 EIF3E EIF3K EIF3M EIF4EBP1 EIF5B EIF6 EIPR1 ELF1 ELOF1 ELOVL6 ELP3 EMC3 EMC4 EMC7 EMC9 EMG1 EML5 ENC1 ENO3 ENPP3 ENPP7 ENTPD4
ENTPD5 ENTPD8 ENTREP3 ENY2 EOGT EP300 EP400 EPB41L2 EPB41L5 EPDR1 EPG5 EPHA2 EPHX1 EPN1 EPOR EPS8L3 ERAP1 ERBB3 ERCC1 ERCC3 ERCC5 ERCC6 ERF ERGIC1 ERI1
ERICH6 ERMARD ERO1A ERP29 ERP44 ERRFI1 ESF1 ETAA1 ETF1 ETFB ETFDH EXD2 EXOC1 EXOC2 EXOC3L4 EXOC5 EXOSC1 EXOSC3 EXOSC4 EXOSC7 EXOSC8 EXOSC9 EZH2 F10 F11
F12 F13B F2 F5 F7 FA2H FABP1 FABP5P3 FADS1 FADS2 FAM114A1 FAM117B FAM162A FAM169A FAM186A FAM216A FAM222A FAM227B FAM234A FAM43A FAM43B FAM47E-STBD1 FAM8A1 FAN1 FANCC
FANCD2 FANCG FARP2 FARSA FASTKD5 FAT1 FAU FBF1 FBXL13 FBXL17 FBXO2 FBXO22 FBXO3 FBXO31 FBXO32 FBXO4 FBXO44 FBXO7 FBXO8 FBXW2 FBXW8 FBXW9 FCHO2 FCHSD2 FCSK
FDFT1 FDPS FDX2 FDXACB1 FDXR FERMT1 FGA FGFR3 FGFR4 FGG FGL1 FHIP1B FIBP FILIP1L FIP1L1 FITM2 FKBP10 FKBP14 FKBP1A FKBP1A-SDCBP2 FKBP2 FKBP3 FKBP7 FLACC1 FLCN
FLJ30679 FLJ35390 FLJ40852 FLJ42351 FLNB FLOT2 FLYWCH2 FN1 FN3KRP FNBP4 FNDC3B FNIP1 FNTA FOXA2 FOXN2 FOXO1 FOXP1 FOXQ1 FOXRED1 FRA10AC1 FRS3 FSAF1 FTCD FTL FTO
FUCA1 FUT2BP FUT5 FUT6 FYB2 FYCO1 FZD5 G3BP2 G6PC1 G6PC3 GABRE GADD45B GADD45GIP1 GALE GALM GAN GAPDH GAR1 GARS1 GAS2L2 GAS5 GASK1B GATA4 GATD3 GBE1
GCC2 GCH1 GCKR GCLC GCNT3 GDAP2 GDF15 GDI2 GDPD1 GEMIN7 GEMIN8 GET4 GFER GFI1 GFM1 GGA1 GGA2 GGH GHRL GID4 GIN1 GINS1 GINS4 GIPC1 GJB1
GLB1L GLE1 GLG1 GLI4 GLOD4 GLRX GLTPD2 GLUL GMDS GMEB2 GMFB GMPPB GNAI1 GNB1 GNB1L GNG4 GNG5 GNPAT GNPTG GOLGA2 GOLGB1 GON7 GORAB GORASP2 GOSR1
GOSR2 GOT2 GPALPP1 GPATCH4 GPATCH8 GPBP1 GPCPD1 GPD1L GPN3 GPR108 GPR160 GPR35 GPR39 GPRC5C GPT2 GPX2 GPX4 GRB7 GREB1 GRN GSPT1 GSR GSTA2 GSTCD GSTO1
GTF2A2 GTF2B GTPBP1 GTPBP4 GTSE1 GUSB GYG2 H1-10 H1-10-AS1 H1-2 H1-4 H2AC4 H2AC6 H2AC7 H2AC8 H2AX H2BC4 H2BC5 H2BC7 H2BC8 H3C10 H3C2 H3C3 H3C4 H4C11
H4C12 H4C16 H4C2 H4C3 H4C4 H4C5 H4C8 H6PD HAAO HABP4 HACD1 HAL HAPSTR1 HARBI1 HARS1 HAUS5 HAUS8 HBP1 HBS1L HCFC2 HDAC7 HDHD2 HEATR1 HEATR5A HEATR5B
HECTD1 HECTD3 HELLS HELZ HERPUD1 HERPUD2 HES1 HEXA-AS1 HEXIM1 HEY2 HGD HIC1 HIF1A HIF1AN HIGD1A HIKESHI HINT2 HIVEP2 HLF HLTF HM13 HMBOX1 HMBS HMCES HMGA1
HMGCS1 HMGXB4 HMOX1 HNF1A HNMT HNRNPA0 HNRNPA2B1 HNRNPA3 HNRNPAB HNRNPD HNRNPH2 HNRNPH3 HNRNPL HNRNPM HNRNPR HNRNPUL1 HOXA4 HP HPCAL1 HPD HPN HPR HPS6 HPX HRCT1
HRG HSD17B11 HSD17B4 HSD17B7 HSDL1 HSF2BP HSP90AB1 HSPA2 HSPA8 HSPA9 HSPD1 HSPE1 HSPE1-MOB4 HSPH1 HTR7P1 HTRA2 HTT-AS HUS1 HYCC1 HYCC2 IARS1 IBA57 ICA1L ICAM1 ID1
ID2 ID3 IDE IDH1 IDH2 IDH3B IDI1 IDNK IER2 IER3 IER3IP1 IER5L IFFO1 IFITM3 IFNGR1 IFRD1 IFT122 IFT172 IFT25 IFT38 IFT46 IFT52 IFT56 IFTAP IGBP1
IGDCC3 IGF2BP1 IGFBP1 IGHMBP2 IGSF23 IKBIP IKBKG IL11RA IL12A IL13RA1 IL17RB IL17RE IL32 IL4I1 IL6ST IMPA2 IMPDH2 INAVA INHA INHBE INPP1 INPP4A INTS1 INTS10 INTS12
INTS4 INTS5 INTS8 INTS9 IP6K2 IPO11 IPO4 IPO9 IQCB1 IRAG1-AS1 IRAK1 IRAK2 IRAK4 IRF1 IRF2 IRF2BPL IRF9 ISOC1 IST1 ITCH ITGA6 ITGB1 ITGB1BP1 ITIH2 ITIH3
ITPKC ITPRID2 ITPRIPL2 ITSN2 IYD JADE1 JADE2 JMJD1C JMJD6 JMY JRKL JUN JUNB JUND JUP KARS1 KAT6A KAT6B KATNIP KAZALD1 KBTBD2 KBTBD3 KBTBD4 KBTBD6 KBTBD7
KCNG3 KCTD18 KCTD19 KCTD20 KCTD3 KDELR1 KDM1A KDM3A KDM4A KDM4B KDM5A KDM5B KEAP1 KHDRBS1 KHDRBS3 KHK KHNYN KHSRP KIAA0319 KIAA0586 KIAA0753 KIAA0825 KIAA1191 KIAA1328 KIAA1586
KIF16B KIF18A KIF20B KIF21A KIF23 KIF3B KIF5B KLF10 KLF11 KLF6 KLHDC10 KLHDC3 KLHDC9 KLHL11 KLHL17 KLHL20 KLHL21 KLHL23 KLHL24 KLHL28 KLHL5 KLHL7 KLLN KMT2C KMT2E
KMT2E-AS1 KNOP1 KPNA5 KPNA7 KRAS KRCC1 KRT8 KRTAP3-1 KTI12 KYAT1 KYNU L2HGDH L3HYPDH LACTB2 LAMP1 LAMTOR2 LAP3 LASP1 LATS2 LBX2 LCAT LCMT1 LDHA LDHD LDLR
LDLRAD1 LDLRAD4 LEAP2 LEMD2 LENG9 LEPROTL1 LETM1 LGALS8 LGALS8-AS1 LGR4 LGR5 LIG1 LIG3 LIMK2 LIMS1 LIN54 LIN7A LINC-PINT LINC00112 LINC00261 LINC00313 LINC00479 LINC00862 LINC01547 LINC01549
LIPA LITATS1 LMAN1 LMLN LMTK2 LNPEP LOC100127888 LOC100128126 LOC100128164 LOC100129046 LOC100129726 LOC100129917 LOC100130581 LOC100131060 LOC100131496 LOC100132356 LOC100133612 LOC100134015 LOC100268168 LOC100271836 LOC100272217 LOC100272228 LOC100288069 LOC100288846 LOC100289361
LOC100289511 LOC100499194 LOC100505549 LOC100505678 LOC100505687 LOC100505783 LOC100505876 LOC100505894 LOC100506085 LOC100506190 LOC100506804 LOC100506810 LOC100506844 LOC100506939 LOC100506963 LOC100507203 LOC100507240 LOC100507250 LOC100507300 LOC100507401 LOC100507410 LOC100507501 LOC100507564 LOC100507589 LOC100653515
LOC145783 LOC146336 LOC148413 LOC148709 LOC150776 LOC151534 LOC152217 LOC158572 LOC201617 LOC201651 LOC255512 LOC282997 LOC283050 LOC283335 LOC284751 LOC286059 LOC339803 LOC340037 LOC340544 LOC387647 LOC387723 LOC388906 LOC400027 LOC400236 LOC400604
LOC401397 LOC402160 LOC439949 LOC440288 LOC440600 LOC440900 LOC440925 LOC646903 LOC647979 LOC652276 LOC728558 LOC728743 LOC730101 LOC730102 LOC730668 LOC730755 LOC80054 LOC84931 LONP2 LPP LPP-AS2 LPXN LRATD2 LRG1 LRIF1
LRIG1 LRP10 LRRC36 LRRC40 LRRC47 LRRC49 LRRC59 LRRC8A LRRCC1 LRRFIP2 LRWD1 LSM1 LSM14A LSM14B LSM7 LUC7L LUC7L3 LUZP1 LUZP6 LYPLA1 LYPLAL1 LYRM1 LYZ MAB21L4 MAD2L1BP
MADD MAFF MAGI2-AS3 MAGOH MALAT1 MAMSTR MAN1A1 MAN1B1 MAOB MAP1LC3B MAP2K4 MAP2K5 MAP3K1 MAP3K7 MAP3K8 MAP4K5 MAPK14 MAPKAPK3 MAPRE2 MARCHF2 MARCHF3 MARCHF5 MARCHF7 MARCHF8 MARCKSL1
MARF1 MARK3 MASP2 MAST2 MAT1A MATCAP1 MATN3 MAX MAZ MBD5 MBD6 MBL2 MBNL2 MBNL3 MBTD1 MCAT MCCC2 MCEE MCL1 MCM3 MCOLN1 MCRIP2 MCU MDM2 MECP2
MECR MED18 MED23 MED25 MED30 MED4 MED9 MEF2B MEF2D METTL1 METTL15 METTL21A METTL25 METTL3 METTL6 METTL9 MFN1 MGAT4B MGC72080 MGST1 MGST2 MGST3 MIA2 MIB2 MID1IP1
MIDEAS MIDN MIEN1 MIGA1 MIMS1 MINDY2 MIPEP MIPOL1 MIR1224 MIR1281 MIR1322 MIR1538 MIR181A2HG MIR1908 MIR1915 MIR1915HG MIR22 MIR2277 MIR22HG MIR3148 MIR3175 MIR3188 MIR3189 MIR3190 MIR3191
MIR3193 MIR3615 MIR3692 MIR375 MIR3926-1 MIR3926-2 MIR3928 MIR4437 MIR4449 MIR4515 MIR4519 MIR4651 MIR4707 MIR4729 MIR4734 MIR4741 MIR4756 MIR484 MIR549A MIR564 MIR629 MIR632 MIRLET7D MISP MKRN1
MLLT6 MLX MMACHC MMP15 MNS1 MOB3B MOB3C MOB4 MOCOS MOGAT1 MOGAT3 MOK MON1A MON1B MOV10 MPDU1 MPHOSPH10 MPPE1 MPV17 MPV17L MRFAP1L1 MRM1 MROH8 MRPL1 MRPL16
MRPL18 MRPL23-AS1 MRPL24 MRPL28 MRPL32 MRPL34 MRPL36 MRPL38 MRPL39 MRPL44 MRPL45 MRPL45P2 MRPL9 MRPS10 MRPS15 MRPS18A MRPS18C MRPS2 MRPS23 MRPS24 MRPS25 MRPS26 MRPS31 MRPS6 MSANTD3
MSMO1 MST1 MSX1 MT2A MTAP MTDH MTF2 MTHFR MTHFS MTIF2 MTM1 MTMR9 MTPN MTR MTRF1L MTUS1 MTX3 MUM1 MUS81 MVB12A MX1 MXD3 MXD4 MXI1 MYADM
MYBBP1A MYDGF MYG1 MYL6 MYL6B MYO18A MYO1E MYORG MYRF-AS1 MYSM1 MZT2B N4BP2L1 N4BP2L2 NAA16 NAA30 NAA38 NAA50 NAB2 NABP2 NADK2 NAGPA NANP NAPA NAT8 NBAS
NBEAL1 NBPF3 NBR1 NBR2 NCAPH2 NCBP2 NCOA4 NCOA5 NCSTN NDE1 NDOR1 NDRG2 NDUFA13 NDUFA7 NDUFAB1 NDUFAF1 NDUFAF4 NDUFAF5 NDUFAF6 NDUFAF7 NDUFB2 NDUFB3 NDUFB6 NDUFB7 NDUFB8
NDUFB9 NDUFC2 NDUFC2-KCTD14 NDUFS1 NDUFS3 NDUFS4 NDUFS5 NDUFS6 NDUFS7 NDUFV1 NDUFV2 NEAT1 NEDD1 NEDD4 NEDD4L NEIL2 NEK11 NEK2 NEK3 NEK5 NEK7 NEK9 NEMP1 NEU1 NEURL2
NF1 NFAT5 NFATC3 NFE2 NFE2L2 NFKB1 NFKB2 NFKBIA NFKBIB NFKBIL1 NFU1 NFYB NGEF NGLY1 NHERF1 NHP2 NICN1 NID1 NIPA2 NIPAL2 NISCH NIT2 NKAP NKD1 NKX3-1
NLE1 NLRC4 NMD3 NME1 NME1-NME2 NME6 NMNAT1 NMRAL2P NOC3L NOL11 NOL12 NOL8 NOP10 NOP2 NOPCHAP1 NOTUM NPC1 NPHP1 NPHP4 NPLOC4 NPM1 NPM2 NQO2 NR0B2 NR1D1
NR1H2 NR1I3 NR2C1 NR2C2AP NR2F1 NR2F6 NRBP1 NRDC NRM NRSN2 NSL1 NSMCE2 NSMCE3 NSRP1 NSUN6 NT5C NT5DC3 NUBP1 NUCKS1 NUDT22 NUFIP1 NUMB NUP107 NUP133 NUP153
NUP155 NUP188 NUP205 NUP35 NUP43 NUP54 NUP62CL NUP98 NUPR1 NUTF2 OAS3 OAZ1 OBI1 OBSL1 OCRL ODC1 ODF2 ODR4 OGFOD2 OGFOD3 OGG1 OGT OIP5 OIP5-AS1 OLMALINC
OPA1 ORC4 ORM1 ORMDL3 OS9 OSBP OSBPL11 OSBPL6 OSER1 OSGIN1 OSMR OSTC OSTM1 OTUD3 OTUD6B P3H4 P4HA1 PA2G4P4 PABIR3 PABPC1 PABPN1 PACC1 PACRGL PAFAH2 PAGR1
PAH PAK4 PALB2 PALM3 PALMD PALS2 PAN3-AS1 PANK1 PANK3 PAQR3 PAQR6 PARD6B PARK7 PARL PARN PARP14 PARP2 PART1 PCBP2 PCED1A PCF11 PCGF5 PCID2 PCK1 PCK2
PCM1 PCNP PCNX4 PCSK9 PCYT2 PDCD10 PDCD11 PDCD2 PDCD4 PDCD7 PDE12 PDE3B PDE4A PDE4D PDF PDHB PDIA5 PDIA6 PDLIM5 PDLIM7 PDRG1 PDSS1 PDZD11 PDZK1 PEAK1
PEBP1 PEDS1 PEDS1-UBE2V1 PEG10 PEG3 PERP PEX11A PEX12 PEX13 PEX14 PFAS PFN1 PGAM1 PGAP3 PGC PGLYRP2 PGPEP1 PGS1 PHAF1 PHB2 PHETA1 PHF13 PHF14 PHF21A PHF8
PHLDA1 PHLDA3 PHLDB2 PHLPP1 PHOSPHO2 PHOSPHO2-KLHL23 PI4KB PIAS1 PICALM PIF1 PIGA PIGC PIGG PIGL PIGP PIGV PIGX PIK3R3 PIKFYVE PIM1 PIP4K2A PIP4K2B PIP5K1A PJA2 PKLR
PKM PLAAT5 PLCXD1 PLD1 PLEKHA7 PLEKHA8P1 PLEKHF1 PLEKHG2 PLEKHH3 PLEKHM3 PLIN2 PLOD2 PLPP6 PLS1 PLSCR1 PLXNB1 PLXNB2 PML PNN PNRC1 PNRC2 POFUT1 POFUT3 POGLUT2 POLDIP3
POLE4 POLH POLI POLL POLR1H POLR2A POLR2D POLR2E POLR2K POLR3E POLRMT PON2 POP4 POP5 POP7 POR POT1 PPCDC PPFIBP1 PPHLN1 PPIB PPM1D PPM1F PPM1H PPP1CB
PPP1CC PPP1R13L PPP1R15B PPP1R37 PPP1R3C PPP1R3E PPP2R3C PPP3CB PPP4R3A PPP4R3B PPP5C PPP6R1 PPP6R3 PQBP1 PRDM10 PRDM10-DT PRDX1 PRDX2 PRDX6 PRECSIT PRICKLE4 PRIM1 PRKAB2 PRKAG1 PRKCSH
PRKCZ PRKRIP1 PRMT5 PRMT7 PRMT9 PROC PRODH2 PRORSD1P PROSER2 PROSER3 PRPF18 PRPF3 PRPF38B PRPF4 PRPF6 PRPSAP2 PRR14L PRR15 PRRC2C PRXL2A PSAP PSMA4 PSMA6 PSMB1 PSMB7
PSMC1 PSMC3 PSMD11 PSMD12 PSMD13 PSMD2 PSMD4 PSMD6 PSMD7 PSMD9 PSME1 PSMG3-AS1 PSMG4 PSPC1 PTCD1 PTDSS2 PTEN PTER PTGES3 PTGR2 PTMA PTP4A1 PTPDC1 PTPN18 PTPRG
PTPRH PTPRK PTPRU PTRH2 PTTG1 PURPL PUS1 PUS10 PUS7 PVR PXT1 PYGL PYROXD2 QDPR QPRT R3HCC1 RAB12 RAB14 RAB17 RAB21 RAB28 RAB29 RAB2B RAB39B RAB3GAP2
RAB4A RAB5A RAB5B RAB8A RABGEF1 RABGGTB RABL2A RAD1 RAD18 RAD21 RAD23A RAD23B RAD51AP1 RAF1 RAI14 RALB RALGAPB RAN RANBP1 RANBP2 RANBP6 RAP1GAP RAP2B RARS1 RARS2
RASA2 RASL10B RB1CC1 RBAK RBAK-RBAKDN RBBP8 RBL1 RBL2 RBM14 RBM14-RBM4 RBM15 RBM19 RBM22 RBM25 RBM28 RBM3 RBM39 RBM4 RBM43 RBM5 RBMS1 RBMX RBP4 RBP5 RBPJ
RBSN RCE1 RCL1 RCOR3 RECQL RECQL4 REEP4 REEP5 RELT RETSAT REV3L REXO2 RFESD RFT1 RFX2 RFX5 RGN RHOA RHOBTB3 RICTOR RILPL2 RIPK2 RIPK4 RLF RLIM
RMI2 RMND1 RNASE2 RNASE4 RNASEH1 RNASEH1-DT RNASET2 RNF121 RNF128 RNF138P1 RNF141 RNF144A RNF166 RNF185 RNF213 RNF216P1 RNF31 RNF43 RNF6 RNF8 RNFT2 RNMT RNU11 RNU12 RNU4ATAC
RO60 ROCK2 ROR1 RORC RPF2 RPH3AL RPL10A RPL13A RPL13AP5 RPL18 RPL23 RPL23A RPL24 RPL26 RPL27 RPL29 RPL3 RPL31 RPL36 RPL36A RPL36A-HNRNPH2 RPL36AL RPL37 RPL38 RPL41
RPL7A RPLP0 RPP40 RPPH1 RPS10 RPS10-NUDT3 RPS12 RPS15 RPS16 RPS19 RPS19BP1 RPS20 RPS26 RPS27A RPS29 RPS4X RPS6KB2 RPS7 RPS8 RPTOR RRAGC RRAS RRBP1 RRM1 RRP1
RRP15 RRP7A RRP8 RRS1 RSAD1 RSL24D1 RSRC2 RSRP1 RTRAF RUNDC1 RUNDC3B RUNX1-IT1 RUSF1 RWDD3 S100A2 S100A4 S100P S100PBP SAA4 SACK1D SACK1G SAE1 SAMD12 SAMHD1 SAP30BP
SAP30L-AS1 SAR1B SARDH SAT1 SAT2 SAV1 SAXO2 SC5D SCAF1 SCAF11 SCAF8 SCAMP1 SCAND3 SCAP SCARNA2 SCD SCML1 SCN9A SCRN2 SCRN3 SCYL3 SDAD1 SDC1 SDC4 SDCBP2
SDHA SDHAF1 SDHAF2 SDHC SEC14L1 SEC14L4 SEC16A SEC22A SEC22B SEC23A SEC31A SELENBP1 SELENOP SELENOT SENP2 SEPHS2 SEPTIN10 SEPTIN11 SEPTIN7 SERINC3 SERP1 SERPINA1 SERPINA10 SERPINA11 SERPINA12
SERPINA3 SERPINA5 SERPINA6 SERPINA7 SERPINB1 SERPINB9 SERPINB9P1 SERPINC1 SERPIND1 SERPINE1 SERPINF2 SERPINI1 SERTAD1 SERTAD3 SESTD1 SETD1A SETD4 SETD6 SF3A1 SF3A3 SF3B1 SF3B2 SF3B3 SF3B5 SF3B6
SFSWAP SFXN1 SFXN3 SGK2 SGPL1 SH3BGR SH3BGRL2 SH3RF2 SHFL SIAH2 SIKE1 SIPA1 SIRT5 SIRT6 SIX4 SKAP2 SKIDA1 SKIL SKP1 SLC10A7 SLC12A4 SLC12A7 SLC13A5 SLC16A13 SLC16A5
SLC17A1 SLC17A9 SLC22A10 SLC22A3 SLC22A31 SLC22A5 SLC22A9 SLC25A10 SLC25A13 SLC25A15 SLC25A28 SLC25A32 SLC25A33 SLC25A36 SLC25A37 SLC25A4 SLC25A45 SLC25A48 SLC25A5-AS1 SLC26A1 SLC26A2 SLC2A4RG SLC30A1 SLC30A5 SLC30A6
SLC30A7 SLC34A2 SLC35A2 SLC35A3 SLC35A5 SLC35D2 SLC35E3 SLC35G1 SLC36A1 SLC38A2 SLC39A11 SLC39A13 SLC39A14 SLC44A1 SLC45A4 SLC47A1 SLC4A11 SLC51B SLC5A10 SLC5A11 SLC5A3 SLC5A6 SLC5A9 SLC60A2 SLC66A1
SLC66A2 SLC6A6 SLC7A11 SLC7A2 SLC7A5P2 SLC7A6OS SLC9A1 SLC9A3-OT1 SLC9D1 SLCO2A1 SLTM SLX9 SMAD6 SMAP2 SMARCAL1 SMARCD2 SMC3 SMG5 SMG7 SMG7-AS1 SMG8 SMIM12 SMIM13 SMIM14 SMIM24
SMIM7 SMPD3 SMYD5 SNAPC1 SNF8 SNHG1 SNHG12 SNHG20 SNHG29 SNHG32 SNHG8 SNIP1 SNORA21 SNORD121B SNORD48 SNORD49B SNORD74 SNRNP27 SNRNP35 SNRNP48 SNRPB SNRPE SNTB1 SNX1 SNX11
SNX17 SNX2 SNX24 SNX9 SOAT2 SOCS1 SOCS2 SOD1 SOD2 SORBS1 SOS1 SOWAHC SOX12 SP3 SP5 SPA17 SPAG16 SPAG5-AS1 SPAG8 SPATA2 SPATA2L SPATA41 SPATS2L SPECC1 SPG11
SPG21 SPG7 SPHK2 SPIN3 SPOUT1 SPPL2A SPPL2B SPR SPRED2 SPRTN SPRY1 SPRYD4 SPRYD7 SPSB2 SPTBN1 SPTLC3 SQLE SRARP SRC SREBF2 SRF SRI SRP14 SRPK1 SRRM3
SRRT SRSF1 SRSF11 SRSF2 SRSF4 SRSF5 SRSF9 SRXN1 SSBP1 SSBP2 SSBP4 SSR1 SSR3 SSU72 SSUH2 SSX2IP ST13 ST3GAL2 ST3GAL3 ST7-AS1 STAG3L4 STARD4 STAT1 STAT2 STAT3
STAT5B STAT6 STAU1 STC2 STEAP1 STIP1 STK11IP STK16 STK36 STK38L STK39 STK40 STN1 STS STX16 STX16-NPEPL1 STX18 STXBP2 STXBP3 STYXL1 SUB1 SUCLA2 SULT2A1 SUMF1 SUMO3
SUN1 SUPT3H SUPT4H1 SUPT5H SUPT6H SURF4 SUSD1 SYAP1 SYMPK SYNCRIP SYNGR2 SYNJ2 SYP SYS1-DBNDD2 SZRD1 TAB2 TACO1 TADA3 TAF11 TAF1C TAF1D TAF7 TANGO6 TAOK2 TAOK3
TARBP1 TARS1 TATDN1 TATDN2 TATDN3 TBC1D12 TBC1D22A TBC1D23 TBC1D25 TBC1D4 TBC1D5 TBC1D9B TBCD TBCEL TBK1 TBL1X TBL1XR1 TBPL1 TCAF1 TCEA2 TCF12 TCF7L2 TCHP TCIM TCIRG1
TCP1 TDP1 TEAD1 TEAD4 TECPR1 TEDC1 TEN1 TEN1-CDK3 TENT5A TEPSIN TERF1 TERF2 TERF2IP TEX10 TF TFB1M TFE3 TFF3 TFG TFR2 TFRC TGFBR2 TGIF2 THAP1 THAP5
THOC1 THOC2 THOC5 THOP1 THPO THSD1P1 THUMPD2 THYN1 TIA1 TIAL1 TIGD2 TIMM10 TIMM13 TIMM17A TIMM22 TIMM29 TIMM8B TIMM9 TIMMDC1 TIPARP TJP2 TK1 TLCD4-RWDD3 TLE3 TLE6
TLNRD1 TM2D2 TM4SF1 TM4SF5 TM9SF1 TMBIM1 TMBIM6 TMCO6 TMED10 TMED2 TMEM11 TMEM117 TMEM120A TMEM135 TMEM140 TMEM14B TMEM14C TMEM150A TMEM161B TMEM167B TMEM170A TMEM18 TMEM192 TMEM198 TMEM208
TMEM212 TMEM230 TMEM242 TMEM245 TMEM256 TMEM256-PLSCR3 TMEM260 TMEM267 TMEM33 TMEM35B TMEM37 TMEM41B TMEM45A TMEM51 TMEM51-AS1 TMEM52 TMEM59 TMEM62 TMEM65 TMEM67 TMEM79 TMEM87A TMF1 TMIGD1 TMOD3
TMPO TNFAIP1 TNFAIP3 TNFRSF10B TNFRSF12A TNFRSF19 TNFRSF1A TNRC18 TOB1 TOB2 TOGARAM1 TOM1L1 TOMM20 TOMM20L TOMM22 TOMM40 TOMM5 TOP3A TOR1A TOR4A TOX4 TP53INP1 TPCN1 TPGS1 TPGS2
TPK1 TPPP3 TRA2B TRAF3IP2-AS1 TRAIP TRAM1 TRAP1 TRAPPC12 TRAPPC2L TRAPPC4 TRIB1 TRIB3 TRIM15 TRIM23 TRIM24 TRIM44 TRIM47 TRIP4 TRIQK TRMT1 TRMT2A TRMT6 TRMT61A TRNAU1AP TRNP1
TRPT1 TRUB2 TSC1 TSEN15 TSEN2 TSFM TSG101 TSLIG3A TSLIG3C TSN TSPAN3 TSPYL1 TSPYL2 TSR3 TTBK2 TTC14 TTC17 TTC21B TTC28 TTC28-AS1 TTC31 TTC4 TTC8 TTF1 TTI1
TTI2 TTPAL TTR TUBGCP6 TUFM TUFT1 TUT1 TUT7 TVP23B TWF2 TXLNA TXNDC11 TXNIP TXNL4A TYSND1 TYW3 U2AF1 U2AF2 U2SURP UAP1 UBA2 UBA52 UBB UBC UBE2B
UBE2D2 UBE2E3 UBE2F UBE2F-SCLY UBE2H UBE2J1 UBE2L3 UBE2L6 UBE2N UBE2T UBE2W UBE3C UBE3D UBE4A UBFD1 UBL3 UBL7 UBLCP1 UBOX5 UBP1 UBQLN1 UBQLN4 UBR2 UBXN6 UCHL5
UEVLD UGDH UGGT1 UGGT2 UGP2 UGT2A3 UGT2B4 UGT2B7 UMPS UNC93A UPF3B UPP1 UQCC6 UQCRQ USF1 USP2 USP21 USP3 USP30 USP32 USP39 USP4 USP9X USPL1 UTP11
UTP18 UTP23 UTP25 UTP3 UTP6 VAC14 VAMP1 VAMP5 VANGL2 VCF1 VCPKMT VGF VIL1 VIRMA VKORC1 VMP1 VNN3P VPS16 VPS37C VPS4A VPS4B VPS72 VSNL1 VTI1A VTN
VTRNA1-1 VTRNA1-2 VTRNA1-3 VWA1 VWA3A WASF1 WASHC4 WASHC5 WBP2 WBP4 WDFY1 WDFY3-AS2 WDR3 WDR31 WDR33 WDR35 WDR43 WDR53 WDR6 WDR81 WDR83OS WEE1 WIPI2 WNK4 WRNIP1
WWC2 WWC2-AS2 WWP1 WWTR1-AS1 XBP1 XPA XPC XPNPEP3 XPO1 XRCC1 XRCC2 XRCC6 XTBD1 YAP1 YARS1 YARS2 YIPF1 YIPF2 YIPF4 YJU2 YKT6 YLPM1 YPEL2 YTHDC1 YTHDC2
YTHDF2 YWHAB YWHAEP7 YWHAZ ZBED11 ZBED3 ZBED5 ZBED8L ZBTB1 ZBTB11 ZBTB17 ZBTB2 ZBTB37 ZBTB4 ZBTB40 ZBTB7B ZC3H10 ZC3H11A ZC3H12D ZC3H8 ZC4H2 ZCCHC3 ZCCHC4 ZCCHC7 ZCRB1
ZDHHC4 ZDHHC6 ZFAND2B ZFAND4 ZFAND5 ZFAND6 ZFAT ZFHX2 ZFP1 ZFP36L2 ZFP91 ZFP91-CNTF ZFPL1 ZHX2 ZIM2 ZKSCAN3 ZMAT2 ZMIZ1 ZMPSTE24 ZMYND11 ZMYND12 ZMYND8 ZNF101 ZNF121 ZNF142
ZNF148 ZNF180 ZNF202 ZNF205 ZNF207 ZNF211 ZNF213 ZNF214 ZNF217 ZNF23 ZNF266 ZNF271P ZNF277 ZNF280C ZNF280D ZNF281 ZNF283 ZNF292 ZNF3 ZNF318 ZNF324 ZNF341 ZNF343 ZNF354A ZNF362
ZNF367 ZNF37A ZNF384 ZNF397 ZNF431 ZNF44 ZNF441 ZNF443 ZNF491 ZNF501 ZNF503 ZNF503-AS2 ZNF507 ZNF530 ZNF543 ZNF548 ZNF549 ZNF551 ZNF552 ZNF554 ZNF556 ZNF565 ZNF569 ZNF572 ZNF581
ZNF583 ZNF585A ZNF593 ZNF615 ZNF620 ZNF621 ZNF628 ZNF629 ZNF641 ZNF644 ZNF649 ZNF670 ZNF670-ZNF695 ZNF689 ZNF69 ZNF700 ZNF701 ZNF714 ZNF749 ZNF76 ZNF764 ZNF770 ZNF774 ZNF776 ZNF780A
ZNF786 ZNF789 ZNF799 ZNF805 ZNF841 ZNF846 ZNF883 ZNHIT3 ZNHIT6 ZNRF1 ZNRF3 ZPR1 ZRANB3 ZSCAN12 ZSCAN16 ZSCAN30 ZSCAN9 ZSWIM1 ZWINT
